microRNA family: miR-970-3p
Species: Drosophila melanogaster
Database: TargetScan Fly 7.2
Method: predicted from conserved seed matches in 3' UTRs; 8mer sites are usually the strongest, then 7mer-m8 and 7mer-A1

Predicted targets whose best site is 7mer-a1 (44):
- 2mit (2mit)
- bin3 (bicoid-interacting protein 3)
- bisc (biscotti)
- CadN (Cadherin-N)
- CASK (CASK)
- CG13784 (uncharacterized protein)
- CG18675 (uncharacterized protein)
- CG4080 (uncharacterized protein)
- CG42813 (uncharacterized protein)
- CG43066 (uncharacterized protein)
- CG43367 (uncharacterized protein)
- CG9636 (uncharacterized protein)
- CG9886 (uncharacterized protein)
- Cyp12d1-p (Cytochrome P450 12d1 proximal)
- DIP-alpha (Dpr-interacting protein alpha)
- Dora (Dorado)
- dtn (detonator)
- Efr (ER GDP-fucose transporter)
- Hk (Hyperkinetic)
- htl (heartless)
- hzg (herzog)
- Ih (I[[h]] channel)
- Ilk (Integrin linked kinase)
- kirre (kin of irre)
- MCU (Mitochondrial calcium uniporter)
- Mlc2 (Myosin light chain 2)
- mnb (minibrain)
- msn (misshapen)
- mub (mushroom-body expressed)
- norpA (no receptor potential A)
- Proc (Proctolin)
- pros (prospero)
- Rab3 (Rab3)
- Rilpl (Rab interacting lysosomal protein like)
- rst (roughest)
- scat (scattered)
- scny (scrawny)
- scramb2 (scramblase 2)
- Sec20 (Secretory 20)
- Sik2 (Salt-inducible kinase 2)
- Sps2 (Selenophosphate synthetase 2)
- TMEM216 (Transmembrane protein 216)
- Top1 (Topoisomerase 1)
- Usp2 (Ubiquitin specific protease 2)

Predicted targets whose best site is 7mer-m8 (40):
- e(y)3 (enhancer of yellow 3)
- CG15097 (uncharacterized protein)
- CalpC (Calpain C)
- CG10492 (uncharacterized protein)
- Tdg (Thymine DNA glycosylase)
- nmo (nemo)
- chk (chaski)
- Dyro (Dpt-YFP repressor by overexpression)
- Hr4 (Hormone receptor 4)
- CG7394 (uncharacterized protein)
- Oatp30B (Organic anion transporting polypeptide 30B)
- ru (roughoid)
- Atg4a (Autophagy-related 4a)
- wdb (widerborst)
- beat-VII (beaten path VII)
- CG7601 (uncharacterized protein)
- CG46320 (uncharacterized protein)
- CG42747 (uncharacterized protein)
- mbc (myoblast city)
- UbcE2H (Ubiquitin conjugating enzyme E2H)
- CenB1A (Centaurin beta 1A)
- Teh2 (tipE homolog 2)
- Nnp-1 (Nnp-1)
- Kr (Kruppel)
- CG6282 (uncharacterized protein)
- akirin (akirin)
- CG2938 (uncharacterized protein)
- blot (bloated tubules)
- Glut4EF (Glucose transporter 4 enhancer factor)
- CG30158 (uncharacterized protein)
- RhoGAP16F (Rho GTPase activating protein at 16F)
- axed (axundead)
- Ac76E (Adenylyl cyclase 76E)
- drl (derailed)
- CG45092 (uncharacterized protein)
- CG42788 (uncharacterized protein)
- tyf (twenty-four)
- CG17786 (uncharacterized protein)
- CG7556 (uncharacterized protein)
- scrt (scratch)

Predicted targets whose best site is 8mer (33):
CG11857, osy, Ptip, CG13252, hid, GABA-B-R1, CG2258, S, mask, wake, Cbl, dco, elav, tws, apt, Gdap2, SP2353, CG42260, Rab6, RhoGAP92B, m-cup, bcd, Mkrn1, PKD, msi,
Atox1, Pfk, btsz, Usp16-45, Sh, rdgA, Ace, ltl
